# multiple epiphyseal dysplasia 1

Organism: Homo sapiens
Source: Alliance of Genome Resources disease annotations
Evidence codes: IAGP association of genotype and phenotype

A multiple epiphyseal dysplasia that has material basis in heterozygous mutation in the COMP gene on chromosome 19p13.

Associated genes (1):
- COMP (cartilage oligomeric matrix protein): implicated, IAGP

Identifier: DOID:0070303
Synonyms: EDM1; MED1; multiple epiphyseal dysplasia, cartilage oligomeric matrix protein related; multiple epiphyseal dysplasia, COMP-related; MULTIPLE EPIPHYSEAL DYSPLASIA TYPE 1; polyepiphyseal dysplasia type 1
Parent terms: is a autosomal dominant disease; is a multiple epiphyseal dysplasia
